GO term: negative regulation of cell cycle switching, mitotic to meiotic cell cycle
Species: Candida albicans SC5314
Database: Gene Ontology annotations
Description: Any process that stops, prevents, or reduces the frequency, rate, or extent of mitotic to meiotic cell cycle switching, the process in which a cell switches cell cycle mode from mitotic to meiotic division.
Identifier: GO:0110045
Parent terms: is a negative regulation of cell cycle process; is a positive regulation of mitotic cell cycle; is a regulation of cell cycle switching, mitotic to meiotic cell cycle
Regulates: negatively regulates cell cycle switching, mitotic to meiotic cell cycle
Aspect: biological process
Evidence codes: IEA electronic annotation

Genes annotated directly (3):
- TOR1 (phosphatidylinositol kinase-related protein kinase): acts upstream of or within, IEA
- CDC28 (cyclin-dependent serine/threonine-protein kinase): acts upstream of or within, IEA
- SHA3 (putative serine/threonine protein kinase): acts upstream of or within, IEA
